GO term: L-phosphoserine phosphatase activity
Species: Mus musculus
Database: Gene Ontology annotations
Description: Catalysis of the reaction: O-phospho-L-serine + H2O = L-serine + phosphate, on a free amino acid.
Identifier: GO:0036424
Parent terms: is a phosphatase activity
Aspect: molecular function
Evidence codes: IBA biological aspect of ancestor; IDA direct assay; IEA electronic annotation; ISO sequence orthology; ISS sequence or structural similarity

Genes annotated directly (1):
- Psph (phosphoserine phosphatase): enables, IDA (part of L-serine biosynthetic process; occurs in cytosol) PMID:4284887; IDA PMID:4309589; IEA; ISS; 2 more
